# hypertension pathway

Organism: Homo sapiens
Source: Rat Genome Database Pathway Ontology annotations
Evidence codes: IDA direct assay; ISO sequence orthology

Hypertension, high arterial blood pressure: various criteria for its threshold have been suggested, ranging from 140 mm Hg systolic and 90 mm Hg diastolic to as high as 200 mm Hg systolic and 110 mm Hg diastolic. Hypertension may have no known cause (essential or idiopathic h.) or be associated with other primary diseases (secondary h.).

Genes annotated directly (4):
- HMOX1 (heme oxygenase 1): ISO PMID:16830363
- LOX (lysyl oxidase): ISO PMID:24127
- SOD1 (superoxide dismutase 1): IDA PMID:16716903
- SOD2 (superoxide dismutase 2): IDA PMID:16716903

Identifier: PW:0000021
Parent terms: is a cardiovascular system disease pathway
